Gene list: interrenal gland
Species: Danio rerio
Database: FishEnrichr library Anatomy GeneRIF
Set type: genes linked to the term through PubMed papers that mention both

Genes (10):
- brca2 (BRCA2 DNA repair associated)
- cyp11a1.2 (cytochrome P450 family 11 subfamily A member 1, tandem duplicate 2)
- cyp21a2 (cytochrome P450 family 21 subfamily A member 2)
- fdx1 (ferredoxin 1)
- fdx1b (ferredoxin 1b)
- fn1a (fibronectin 1a)
- jag1b (jagged canonical Notch ligand 1b)
- jag2b (jagged canonical Notch ligand 2b)
- notch1a (notch receptor 1a)
- wt1a (WT1 transcription factor a)
